Organism: Homo sapiens
Source: Enrichr library Rare Diseases GeneRIF ARCHS4 Predictions
Set type: genes associated with a disease
Resource: https://www.ncbi.nlm.nih.gov/gene/about-generif

Genes (199):
AC013461.1 ACSL4 AFAP1 AFF4 AHNAK AKAP13 AMOTL1 ANO6 APOL6 ARFGEF2 ARHGAP21 ARHGAP31 ARHGAP35 ARHGEF11 ARHGEF12 ATP13A3 ATP2A2 ATP2B4 ATRN ATXN1 BACH1 BIRC6 BLTP1 BMPR2 BPNT2
BTBD1 CAMSAP2 CAST CDC42BPB CDC50A CDH11 CEMIP2 CEP350 CFLAR CH17-472G23.4 CLIC4 CLIP1 CLMP CPD CRIM1 CRYBG3 DDR2 DDX17 DENND5A DNAJC10 DOCK1 DOCK4 DST DYNC1H1 ECPAS
EFR3A EPAS1 EPG5 ERBIN EVC EXT1 FAM13B FILIP1L FNDC3B FOSL2 FSTL1 FYCO1 FZD4 GOLGA4 H6PD HDLBP HECTD1 HECTD4 HEG1 HERC1 HERC2 HIPK3 HIVEP2 HUWE1 IGF2R
IL6ST ITGAV ITGB1 ITPR2 JCAD KANK2 KDM7A KIAA0232 KIF13A KIF5B KLF9 LAMA2 LAMA4 LAMB1 LAMB2 LAMC1 LMO7 LRP1 MACF1 MAML2 MAP4 MAP4K4 MED13 MED13L MPRIP
MYCBP2 MYO1B NCKAP1 NDST1 NEK7 NF1 NFAT5 NFE2L1 NID1 NID2 NIPBL NOTCH2 NR2C2 NUFIP2 OPTN OSMR OTUD4 PALM2AKAP2 PANK3 PCNX1 PDE4DIP PDGFRB PEAK1 PFKFB3 PHLDB1
PICALM PIK3CA PTPN11 PTPRM PURB PXDC1 RALGAPA1 RALGAPB RANBP2 RAPGEF2 RAPH1 RASA1 REV3L RHOQ RIC1 RNF169 ROCK2 RPS6KA3 RRBP1 SAMD4A SASH1 SCAF8 SEC23A SECISBP2L SETD7
SH3D19 SH3GLB1 SH3PXD2A SIK2 SLC12A4 SLK SMAD4 SMG1 SNX18 SNX9 SOD2 SOS2 SPAG9 SPTAN1 SPTBN1 STRN SVIL TACC1 TAOK1 TASOR2 TCF20 TEAD1 TMEM131 TNKS2 TNS1
TRAPPC10 TRIO TRIP12 UBE2H UBR3 UBR4 UBR5 UGGT1 USP12 USP24 USP34 UTRN VPS13C VPS13D WDFY3 WDR26 WNK1 ZC3H11A ZCCHC14 ZFP91 ZFYVE26 ZFYVE9 ZSWIM8 ZYG11B

Set: PARC syndrome
